Organism: Macaca mulatta
Source: Gene Ontology annotations
Aspect: cellular component
Evidence codes: IBA biological aspect of ancestor; IEA electronic annotation; ISS sequence or structural similarity

Genes annotated directly (10):
- KCNS1 (potassium voltage-gated channel modifier subfamily S member 1): located in, ISS; IEA
- PDE2A3: located in, ISS
- TP53BP2 (tumor protein p53 binding protein 2): is active in, IBA | colocalizes with, IEA
- DPH2 (diphthamide biosynthesis 2): is active in, IEA
- MAGI2 (membrane associated guanylate kinase, WW and PDZ domain containing 2): located in, ISS
- TFRC (transferrin receptor): located in, IEA | part of, IEA
- ADIPOQ (adiponectin, C1Q and collagen domain containing): located in, ISS
- GAD1 (glutamate decarboxylase 1): is active in, IEA
- SNX5 (sorting nexin 5): part of, IEA
- ARMH3 (armadillo like helical domain containing 3): is active in, IEA

Genes annotated directly: located in, IEA (414):
USP2, HMGCLL1, CLDN19, CA4, EPG5, SLC39A13, TPPP, PCSK9, RAB24, PICK1, EXOC3, RAB4A, AVPR2, LPXN, SPAST, TARBP2, SH3GL2, VPS52, AXIN1, CABP7, GAK, CYLD, OPTN, COPS8, PLCZ1,
DCPS, USP33, TRMT112, DGAT2, BUD23, LMTK2, NMRAL2, ITM2C, RHBDD2, PINK1, AURKA, SPRR3, PTGES2, ZPR1, ZFYVE1, ANKRD13D, EIF2AK2, ARHGAP1, NTRK2, MYO6, KCNH2, APP, BCL3, CLN5, CEP43,
HTT, ARFGEF1, PTOV1, STX8, PARK7, RACK1, MX1, MT3, CTNNB1, HECTD3, CCAR1, BUB1B, INHBA, NEURL1, CYFIP2, USP20, PDE4A, GALNT6, KIF20B, TSC2, VPS54, WWC1, TRAPPC2L, NOX4, PTK2B,
RAD51C, ATP2C2, SLK, GALNT1, ADCY10, DEPDC5, CCNT2, ANXA4, RAD51, RAP1A, TWF1, PRKACA, EZR, CAPN6, PTGES, TSPAN1, SPAG9, RNF41, VPS53, FSD2, CUL7, UBQLN1, CALCOCO2, CCNF, EIF4A2,
ATP6V0A1, SNAPIN, CASC3, ANKRD13A, IGF2BP1, SH3RF1, SLC8A3, BRI3, CERKL, CIDEB, PLD1, TMEM134, CLIC4, VCP, TNFSF13B, STK16, ANKRD13C, TAOK1, AQP2, DNM1L, ADGRB1, PLCG2, CCDC42, EGFR, APC,
OSBP, RAB3B, EIF3G, OAS2, DNAJA1, RASGRP3, AKAP6, UNC45B, BANK1, PKN3, PATJ, RAB11FIP4, ECE1, PPP1R16B, SNF8, GDPD1, RD3, ASPSCR1, PHEX, COPS5, MLPH, PKN2, PIK3R1, STC2, DMTN,
BCL10, PRDX5, DLG1, STK33, CTLA4, AP1G1, FXR1, SHTN1, SEC23B, CALN1, ALOX5, ACSL3, DNAJB6, ATG7, CNTRL, PTGDS, NOCT, RAC3, TNFSF12, ATRAID, LYN, RSBN1, GGPS1, STX16, SIRT2,
RAB3C, PDLIM4, JCAD, AIFM1, HSF1, SEC16A, FMR1, MGAT1, HIP1, BICD1, NDRG1, TH, NOS2, ATP7A, SYP, SLC39A9, FBXL5, S100B, MAP2K2, CLIC1, INHBB, ACTN4, TRAPPC2, INF2, EXOC1,
AIF1, GOLGA1, OLFM4, MTMR9, HIF1AN, LRAT, SRCAP, SELE, YTHDC2, KLHL7, SLC2A10, SIPA1, PKP1, CTSB, SNCG, PRKRA, YWHAB, NLRC3, FMN2, CMYA5, CSNK1D, SCEL, FIGNL1, EIF4H, EXOC8,
PLEKHF1, SLC17A3, KCNS2, CDKN3, MAP1S, SYT5, GTPBP4, NDOR1, MAPKAP1, LRPPRC, MAEL, NEDD4, FZD5, AMFR, GSDMA, PPIB, PRKN, SPINK5, SEZ6, EMP2, APC2, PRKCD, SNAP47, ITGB1, M6PR,
CSF1, CORO1B, NDRG2, MALT1, PRR7, NRBP1, PSTPIP1, MMD2, MEX3D, TRAF6, OPN1SW, ERBB2, WRNIP1, SEC23A, ACHE, MAGEE1, DICER1, CRIPTO, NPC1, UBR5, MOBP, THBS3, REP15, RAB34, INPP5K,
HFE, FAF1, SLC30A7, MCM3, HDAC6, APEX1, GALNT3, EIF4A1, NELL1, PCLAF, STX7, COPS3, VAMP8, FLRT1, SEC31A, PRKCE, AZIN2, SYAP1, TRIM37, P2RX4, F7HJH1, CDK5RAP2, TNKS2, A0A5F7ZVA9, STX6,
TGFA, EHD1, DGKI, MYO1B, STAT1, DCUN1D3, XRCC3, PTCH1, LCP1, TAF8, ZNF35, CIB1, TRAIP, TMEM100, HCN4, CALR, RELT, TYR, SYNRG, APLP1, TRAF4, SLC2A12, TAF10, SLC5A1, SORT1,
PSMF1, LAPTM5, TAMALIN, CHODL, ENPP3, BAG5, A0A5F7ZI87, MVP, ATXN10, PRDX6, APBA3, STMN2, MAP3K4, ABL1, NHLRC1, ATP9A, NXT2, ATP9B, TSNAX, HMGB2, NHERF1, SEPTIN12, PAFAH1B1, ARFGEF2, TLR9,
SNAP25, SRC, PTPRM, CYB5R4, PDCL3, PRKCG, DCTN3, HMOX1, ARHGAP10, AKAP4, LAMP3, ABCA1, RAPGEF2, TF, FAT1, CDK5R1, YWHAH, MAPK8IP3, RAB15, VPS33A, NF2, SNCA, TMEM192, SEPTIN9, CDH1,
UBQLN4, RAB3A, GDPD3, ANKRD13B, ROS1, GSK3B, ABCD1, MSN, UPF2, EPN3, TPD52L1, OBSL1, KIRREL1, PUM2, USO1, HIP1R, SCN5A, A0A1D5RHB2, GNB2, CDK2AP1, LGMN, STX10, UNC45A, GALNT2, TLR4,
MYRIP, CLU, STING1, RAB40B, MTDH, FER1L6, RTRAF, SLC11A2, PKHD1, MAP6, FBXW8, FZD9, SLIRP, ATP6V0A2

Genes annotated directly: is active in, IBA (10):
- A0A1D5Q6J4
- ANP32A (acidic nuclear phosphoprotein 32 family member A)
- CAV1 (caveolin 1)
- MYO16 (myosin XVI)
- PLEC (plectin)
- PPP1R13B (protein phosphatase 1 regulatory subunit 13B)
- S100A16 (S100 calcium binding protein A16)
- SPATA32 (spermatogenesis associated 32)
- SYNE2 (spectrin repeat containing nuclear envelope protein 2)
- SYNJ2 (synaptojanin 2)

Genes annotated directly: is active in, IBA | located in, IEA (23):
A0A5F7ZLK6 A0A5F7ZRN1 ALOX12B CAV2 CHERP COBL EHD2 EHD3 EHD4 HCRT HSP90AA1 HSP90B1 MTMR14 NANOS1 NANOS2 NANOS3 NDFIP2 RASEF RNF207 S100A4 S100A6 SLC2A4 SPMIP6

Genes annotated directly: colocalizes with, IEA (5):
ATP7B, CERT1, TPPP3, TRAPPC12, VAPA

Genes annotated directly: located in, IEA | is active in, IBA (5):
NDFIP1, SYNJ1, TLK2, RANGAP1, HSP90AB1

Genes annotated directly: located in, IEA; ISS (10):
EIF4E, ANGEL1, GPER1, BDNF, AANAT, MLC1, PKP4, APOD, HYAL2, CD34

Further genes annotated to more specific terms (26):
- ACTL7A (actin like 7A)
- ACTL9 (actin like 9)
- ACTRT2 (actin related protein T2)
- ADAM10 (ADAM metallopeptidase domain 10)
- BCAP31 (B cell receptor associated protein 31)
- CAPN2 (calpain 2)
- CAPZA3 (capping actin protein of muscle Z-line subunit alpha 3)
- CAPZB (capping actin protein of muscle Z-line subunit beta)
- CCIN (calicin)
- CISD2 (CDGSH iron sulfur domain 2)
- CYLC1 (cylicin 1)
- CYLC2 (cylicin 2)
- FABP9 (fatty acid binding protein 9)
- FNDC8 (fibronectin type III domain containing 8)
- GDPD5 (glycerophosphodiester phosphodiesterase domain containing 5)
- GSTO2 (glutathione S-transferase omega 2)
- MOGAT2 (monoacylglycerol O-acyltransferase 2)
- MOGAT3 (monoacylglycerol O-acyltransferase 3)
- OSBP2 (oxysterol binding protein 2)
- OSBPL1A (oxysterol binding protein like 1A)
- OSBPL2 (oxysterol binding protein like 2)
- OSBPL3 (oxysterol binding protein like 3)
- OSBPL6 (oxysterol binding protein like 6)
- OSBPL7 (oxysterol binding protein like 7)
- TRIM13 (tripartite motif containing 13)
- WBP2NL (WBP2 N-terminal like)

GO term: perinuclear region of cytoplasm
Cytoplasm situated near, or occurring around, the nucleus.
Identifier: GO:0048471
Parent terms: is a cellular anatomical structure; part of cytoplasm
Child terms with annotated genes: perinuclear theca (12); perinuclear endoplasmic reticulum (18)
